Structure: embryonic/larval neuromuscular junction
Species: Drosophila melanogaster
Database: Alliance of Genome Resources curated wild-type expression
Description: Any neuromuscular junction of the larva.
Identifier: FBbt:00005837
Synonyms: larval neuromuscular junction; larval NMJ
Parent terms: is a neuromuscular junction; part of larval peripheral nervous system

Genes expressed here (88):
- 14-3-3zeta (14-3-3zeta): (embryonic stage 17, immunohistochemistry) PMID:9292728; (wandering third instar larval stage, immunohistochemistry) PMID:10230800
- Akt (Akt kinase): (third instar larval stage, immunohistochemistry) PMID:16611817
- Alk (Anaplastic lymphoma kinase): (embryonic stage 17, immunohistochemistry) PMID:20876658; (wandering third instar larval stage, immunohistochemistry) PMID:22949158
- Amph (Amphiphysin): (third instar larval stage, immunohistochemistry) PMID:11748137; (third instar larval stage, immunohistochemistry) PMID:11733051
- Ank2 (Ankyrin 2): (second instar larval stage, immunohistochemistry) PMID:18439405; (wandering third instar larval stage, immunohistochemistry) PMID:18439405
- arr (arrow): (third instar larval stage, immunohistochemistry) PMID:18945895
- beta-Spec (beta Spectrin): (wandering third instar larval stage, immunohistochemistry) PMID:18439405
- bon (bonus): (third instar larval stage, in situ reporter)
- brp (bruchpilot): (third instar larval stage, immunohistochemistry) PMID:20176924; (third instar larval stage, immunohistochemistry) PMID:15182665; 2 more
- Bsg (Basigin): (third instar larval stage, immunohistochemistry) PMID:17548512
- Burs (Bursicon): (wandering third instar larval stage, immunohistochemistry) PMID:20807433
- CadN (Cadherin-N): (third instar larval stage, immunohistochemistry) PMID:22542600
- CASK (CASK): (wandering third instar larval stage, immunohistochemistry) PMID:19379781
- Cbp53E (Calbindin 53E): (third instar larval stage, immunohistochemistry) PMID:26167908
- Cip4 (Cdc42-interacting protein 4): (third instar larval stage, immunohistochemistry) PMID:20554864
- Clc (Clathrin light chain): (third instar larval stage, immunohistochemistry) PMID:11395008
- comt (comatose): (third instar larval stage, immunohistochemistry) PMID:11389191
- conv (convoluted): (third instar larval stage, immunohistochemistry) PMID:18817735
- cora (coracle): (third instar larval stage, RNA in situ) PMID:24951879; (third instar larval stage, immunohistochemistry) PMID:24951879
- cpx (complexin): (third instar larval stage, immunohistochemistry) PMID:23159779; (third instar larval stage, immunohistochemistry) PMID:17873870
- Csp (Cysteine string protein): (third instar larval stage, immunohistochemistry) PMID:11395008; (third instar larval stage, immunohistochemistry) PMID:11748137; 1 more
- Cul5 (Cullin 5): (third instar larval stage, immunohistochemistry) PMID:21869472
- Cyfip (Cytoplasmic FMR1 interacting protein): (embryonic stage 17, immunohistochemistry) PMID:12818175
- Dg (Dystroglycan): (third instar larval stage, immunohistochemistry) PMID:18446215
- dia (diaphanous): (third instar larval stage, immunohistochemistry) PMID:18971454
- DIP-gamma (Dpr-interacting protein gamma): (third instar larval stage, in situ reporter) PMID:26687361
- dl (dorsal): (larval stage, immunohistochemistry) PMID:26167685
- dlg1 (discs large 1): (third instar larval stage, immunohistochemistry) PMID:11748137; (third instar larval stage, immunohistochemistry) PMID:18171947
- dlp (dally-like): (wandering third instar larval stage, immunohistochemistry) PMID:23144627
- drd (drop dead): (third instar larval stage, RNA in situ) PMID:12914675
- Dys (Dystrophin): (third instar larval stage, immunohistochemistry) PMID:16399704
- egr (eiger): (third instar larval stage, immunohistochemistry) PMID:22153373
- futsch (futsch): (wandering third instar larval stage, western) PMID:25429138; (wandering third instar larval stage, immunohistochemistry) PMID:25429138
- gbb (glass bottom boat): (wandering third instar larval stage, immunohistochemistry) PMID:23144627
- GluRIIA (Glutamate receptor IIA): (embryonic stage 17, immunohistochemistry) PMID:11463917
- GluRIIB (Glutamate receptor IIB): (embryonic stage 17, protein expression) PMID:11463917
- GluRIIC (Glutamate receptor IIC): (third instar larval stage, immunohistochemistry) PMID:15182665
- GluRIID (Glutamate receptor IID): (larval stage, immunohistochemistry) PMID:20547130
- Hsc70-4 (Heat shock protein 70 cognate 4): (third instar larval stage, immunohistochemistry) PMID:11395008
- ICA69 (Islet cell autoantigen 69 kDa): (third instar larval stage, immunohistochemistry) PMID:28455372
- Impbeta11 (Importin beta11): (third instar larval stage, immunohistochemistry) PMID:20392948
- Ip6k (Inositol hexakisphosphate kinase): (third instar larval stage, in situ reporter)
- jeb (jelly belly): (wandering third instar larval stage, immunohistochemistry) PMID:22949158; (embryonic stage 17, immunohistochemistry) PMID:20876658
- JhI-21 (Juvenile hormone Inducible-21): (wandering third instar larval stage, immunohistochemistry) PMID:26805723
- kis (kismet): (third instar larval stage, immunohistochemistry) PMID:25412171
- kuz (kuzbanian): (third instar larval stage, in situ reporter)
- l(2)gl (lethal (2) giant larvae): (wandering third instar larval stage, immunohistochemistry) PMID:23444371
- lap (like-AP180): (third instar larval stage, immunohistochemistry) PMID:11395008
- Mad (Mothers against dpp): (third instar larval stage, immunohistochemistry) PMID:20392948; (third instar larval stage, immunohistochemistry) PMID:20554864
- metro (menage a trois): (third instar larval stage, immunohistochemistry) PMID:20427642
- mir-1000 (mir-1000 stem loop): (larval stage, in situ reporter) PMID:25643297
- Mob4 (MOB kinase activator 4): (third instar larval stage, immunohistochemistry) PMID:20392941
- Neto (Neuropilin and tolloid-like): (third instar larval stage, immunohistochemistry) PMID:22499592; (first instar larval stage, immunohistochemistry) PMID:22499592; 1 more
- Nlg1 (Neuroligin 1): (larval stage, immunohistochemistry) PMID:22954894; (larval stage, immunohistochemistry) PMID:20547130
- Nlg2 (Neuroligin 2): (third instar larval stage, immunohistochemistry) PMID:23136438; (third instar larval stage, immunohistochemistry) PMID:21228178
- nolo (no long nerve cord): (third instar larval stage, in situ reporter)
- Nrx-1 (Neurexin 1): (third instar larval stage, immunohistochemistry) PMID:17785181
- par-1 (par-1): (third instar larval stage, immunohistochemistry) PMID:17224403
- PMCA (plasma membrane calcium ATPase): (third instar larval stage, immunohistochemistry) PMID:17122054
- Prosap (prosap): (third instar larval stage, immunohistochemistry) PMID:27225771
- Rbp (RIM-binding protein): (wandering third instar larval stage, immunohistochemistry) PMID:22174254
- RhoGAP100F (Rho GTPase activating protein at 100F): (third instar larval stage, RNA in situ) PMID:20176924
- Rtnl1 (Reticulon-like1): (third instar larval stage, in situ reporter) PMID:22543973
- Sap47 (Synapse-associated protein 47kD): (third instar larval stage, immunohistochemistry) PMID:21368063
- Sdc (Syndecan): (wandering third instar larval stage, immunohistochemistry) PMID:23144627
- slo (slowpoke): (wandering third instar larval stage, immunohistochemistry) PMID:10230800
- Slob (Slowpoke binding protein): (wandering third instar larval stage, immunohistochemistry) PMID:10230800
- spartin (spartin): (third instar larval stage, immunohistochemistry) PMID:23439121
- stau (staufen): (third instar larval stage, immunohistochemistry) PMID:24951879
- Strip (Striatin interacting protein): (larval stage, RNA in situ) PMID:27545887
- Syb (Synaptobrevin): (third instar larval stage, immunohistochemistry) PMID:11395008
- Syngr (Synaptogyrin): (third instar larval stage, immunohistochemistry) PMID:23238721
- Syt1 (Synaptotagmin 1): (third instar larval stage, immunohistochemistry) PMID:11395008
- Syx18 (Syntaxin 18): (third instar larval stage, immunohistochemistry) PMID:17267557
- Syx1A (Syntaxin 1A): (third instar larval stage, immunohistochemistry) PMID:11395008
- Ten-a (Tenascin accessory): (wandering third instar larval stage, immunohistochemistry) PMID:22426000
- Ten-m (Tenascin major): (wandering third instar larval stage, in situ reporter) PMID:22426000; (wandering third instar larval stage, immunohistochemistry) PMID:22426000
- Tip60 (Tat interactive protein 60kDa): (third instar larval stage, immunohistochemistry) PMID:22046262
- tkv (thickveins): (third instar larval stage, immunohistochemistry) PMID:20392948
- Tomosyn (tomosyn): (third instar larval stage, immunohistochemistry) PMID:22042858
- Tsp42Ef (Tetraspanin 42Ef): (third instar larval stage, in situ reporter)
- unc-13 (unc-13): (embryonic stage, immunohistochemistry) PMID:12532395; (third instar larval stage, immunohistochemistry) PMID:12532395
- veli (veli): (third instar larval stage, immunohistochemistry) PMID:20427642
- VGlut (Vesicular glutamate transporter): (third instar larval stage, in situ reporter) PMID:20005823; (embryonic stage 17, immunohistochemistry) PMID:20547130; 1 more
- WASp (WASp): (third instar larval stage, immunohistochemistry) PMID:20554864
- wg (wingless): (wandering third instar larval stage, immunohistochemistry) PMID:23144627
- wit (wishful thinking): (third instar larval stage, immunohistochemistry) PMID:20392948
- wrd (well-rounded): (third instar larval stage, immunohistochemistry) PMID:16957085
